EFS (Homo sapiens): relations recorded in MSigDB transcription factor motif sets

EFS has its expression controlled by ATF3; CRX; EBF2; MAZ; PITX2; REPIN1; TAL1; TCF4; ZBTB14.